Organism: Mus musculus
Source: Gene Ontology annotations
Aspect: cellular component
Evidence codes: IEA electronic annotation; ISO sequence orthology; ISS sequence or structural similarity

Genes annotated directly (1):
- Numa1 (nuclear mitotic apparatus protein 1): located in, ISS; IEA; ISO

Further genes annotated to more specific terms (2):
Pde4dip, Clasp2

GO term: cortical microtubule
Arrays of microtubules underlying and connected to the plasma membrane in the cortical cytosol.
Identifier: GO:0055028
Parent terms: is a cytoplasmic microtubule; part of cortical microtubule cytoskeleton
Child terms with annotated genes: cortical microtubule plus-end (2)
